Organism: Mus musculus
Source: Gene Ontology annotations
Aspect: molecular function
Evidence codes: IBA biological aspect of ancestor; IDA direct assay; IEA electronic annotation; ISO sequence orthology; ISS sequence or structural similarity; NAS non-traceable author statement

Genes annotated directly (11):
- Blm (Bloom syndrome, RecQ like helicase): enables, ISS; ISO
- Fancm (Fanconi anemia, complementation group M): enables, IBA
- Gen1: enables, ISS; IBA; IEA; ISO
- Hmg20b (high mobility group 20B): enables, ISO PMID:11207365
- Hmgb1 (high mobility group box 1): enables, ISS; ISO
- Hmgb3 (high mobility group box 3): enables, ISS
- Mecp2 (methyl CpG binding protein 2): enables, ISO
- Msh2 (mutS homolog 2): contributes to, IEA; ISO
- Msh6 (mutS homolog 6): contributes to, IEA; ISO
- Rad51c (RAD51 paralog C): contributes to, ISS; IBA; IEA; ISO
- Redic1 (regulator of DNA class I crossover intermediates 1): enables, IDA PMID:37612290

Genes annotated directly: enables, IEA; ISO (4):
Abl1, Yy1, Men1, Wrn

Genes annotated directly: contributes to, IBA; IEA; ISO (4):
Rad51d, Rad51b, Xrcc2, Xrcc3

Complexes and other annotated entities (1):
- NuA4 histone acetyltransferase complex: enables, NAS PMID:14966270

GO term: four-way junction DNA binding
Binding to a DNA segment containing four-way junctions, also known as Holliday junctions, a structure where two DNA double strands are held together by reciprocal exchange of two of the four strands, one strand each from the two original helices.
Identifier: GO:0000400
Synonyms: Holliday junction binding
Parent terms: is a DNA secondary structure binding
Child terms with annotated genes: open form four-way junction DNA binding (1); crossed form four-way junction DNA binding (1)
